Relations of Homo sapiens DHX35 in curated interaction databases, through Pathway Commons

DHX35 interacts with BAG2 (BioGRID) [PMID 33961781]; BBS7 (BioGRID) [PMID 33961781]; BCAS2 (BioGRID) [PMID 33961781]; BMI1 (IntAct) [PMID 34316702]; C9orf78 (BioGRID) [PMID 35241646]; CCDC12 (BioGRID) [PMID 33961781]; CDC16 (IntAct/BioGRID) [PMID 28514442, 33961781]; CEP128 (IntAct/BioGRID) [PMID 26638075]; CEP135 (IntAct/BioGRID) [PMID 26638075]; CEP89 (IntAct/BioGRID) [PMID 26638075]; DNAJA2 (BioGRID) [PMID 33961781]; DNAJC17 (BioGRID) [PMID 33961781]; DUSP16 (BioGRID) [PMID 33961781]; EAPP (IntAct/BioGRID) [PMID 26186194, 28514442, 33961781]; EFTUD2 (BioGRID) [PMID 33961781]; EXD2 (BioGRID) [PMID 32877691]; H3C1 (IntAct/BioGRID) [PMID 29568061]; H3C10 (IntAct/BioGRID) [PMID 29568061]; H3C11 (IntAct/BioGRID) [PMID 29568061]; H3C12 (IntAct/BioGRID) [PMID 29568061]; H3C2 (IntAct/BioGRID) [PMID 29568061]; H3C3 (IntAct/BioGRID) [PMID 29568061]; H3C4 (IntAct/BioGRID) [PMID 29568061]; H3C6 (IntAct/BioGRID) [PMID 29568061]; H3C7 (IntAct/BioGRID) [PMID 29568061].
DHX35 interacts with H3C8 (IntAct/BioGRID) [PMID 29568061]; HNF4A (BIND) [PMID 14988562]; HSPA13 (IntAct) [PMID 35914814]; ISY1 (BioGRID) [PMID 33961781]; KIAA1143 (IntAct/BioGRID) [PMID 28514442, 33961781]; LMNA (IntAct/BioGRID) [PMID 29568061]; NEUROG3 (IntAct/BioGRID) [PMID 28514442, 33961781]; NIN (IntAct/BioGRID) [PMID 26638075]; NINL (IntAct/BioGRID) [PMID 26638075]; NKAPD1 (IntAct/BioGRID) [PMID 28514442, 33961781]; ODF2 (IntAct/BioGRID) [PMID 26638075]; PIPSL (BioGRID) [PMID 33961781]; PLRG1 (IntAct/BioGRID) [PMID 28514442, 33961781]; PPIE (BioGRID) [PMID 27684187, 33961781]; PPIL1 (BioGRID) [PMID 33961781]; PPP4R1L (BioGRID) [PMID 33961781]; PRPF19 (IntAct/BioGRID) [PMID 28514442, 33961781]; PTGES3 (BioGRID) [PMID 33961781]; RPL28 (BioGRID) [PMID 33961781]; S100A2 (BioGRID) [PMID 33961781]; SDHAP2 (BioGRID) [PMID 33961781]; SIRT6 (BioGRID) [PMID 34244565]; SNRNP40 (BioGRID) [PMID 33961781]; SNRPB (BioGRID) [PMID 33961781]; SNRPD3 (BioGRID) [PMID 33961781].
DHX35 interacts with SNRPE (IntAct/BioGRID) [PMID 28514442, 33961781]; SNRPF (IntAct/BioGRID) [PMID 28514442, 33961781]; SNRPG (BioGRID) [PMID 28514442, 33961781]; SNRPGP15 (IntAct) [PMID 28514442]; SNRPN (IntAct/BioGRID) [PMID 28514442, 33961781]; SNW1 (BioGRID) [PMID 33961781]; SSX2IP (IntAct/BioGRID) [PMID 26638075]; STAU1 (BioGRID) [PMID 36232890]; SYF2 (IntAct/BioGRID) [PMID 28514442, 33961781]; TLK2 (IntAct) [PMID 33323470]; TRIM67 (BioGRID) [PMID 36215168]; TSSC4 (IntAct/BioGRID) [PMID 26186194, 28514442, 28561026, 33961781]; USB1 (IntAct/BioGRID) [PMID 26186194, 28514442, 33961781]; WDR83 (IntAct/BioGRID) [PMID 26186194, 28514442, 33961781]; XPO1 (BioGRID) [PMID 26673895]; YJU2 (IntAct/BioGRID) [PMID 26186194, 28514442, 33961781]; ZC3H18 (IntAct/BioGRID) [PMID 28514442, 29298432, 33961781]; ZCCHC10 (BioGRID) [PMID 33961781]; ZRANB1 (BioGRID) [PMID 35944360].
DHX35 is in a complex with ALYREF (CORUM) [PMID 11991638]; AQR (CORUM) [PMID 11991638]; CACTIN (CORUM) [PMID 11991638]; CDC40 (CORUM) [PMID 11991638]; CDC5L (CORUM) [PMID 11991638]; CRNKL1 (CORUM) [PMID 11991638]; CWC15 (CORUM) [PMID 11991638]; CWC22 (CORUM) [PMID 11991638]; CWC27 (CORUM) [PMID 11991638]; DDX23 (CORUM) [PMID 11991638]; DDX41 (CORUM) [PMID 11991638]; DDX5 (CORUM) [PMID 11991638]; DHX38 (CORUM) [PMID 11991638]; DHX8 (CORUM) [PMID 11991638]; EFTUD2 (CORUM) [PMID 11991638]; EIF4A3 (CORUM) [PMID 11991638]; ESS2 (CORUM) [PMID 11991638]; FRG1 (CORUM) [PMID 11991638]; GPATCH1 (CORUM) [PMID 11991638]; HNRNPA1 (CORUM) [PMID 11991638]; HNRNPA2B1 (CORUM) [PMID 11991638]; HNRNPA3 (CORUM) [PMID 11991638]; HNRNPC (CORUM) [PMID 11991638]; HNRNPF (CORUM) [PMID 11991638]; HNRNPH1 (CORUM) [PMID 11991638].
DHX35 is in a complex with HNRNPK (CORUM) [PMID 11991638]; HNRNPM (CORUM) [PMID 11991638]; HNRNPR (CORUM) [PMID 11991638]; HNRNPU (CORUM) [PMID 11991638]; ISY1 (CORUM) [PMID 11991638]; LSM2 (CORUM) [PMID 11991638]; LSM3 (CORUM) [PMID 11991638]; MAGOH (CORUM) [PMID 11991638]; MTREX (CORUM) [PMID 11991638]; PABPC1 (CORUM) [PMID 11991638]; PLRG1 (CORUM) [PMID 11991638]; PNN (CORUM) [PMID 11991638]; PPIE (CORUM) [PMID 11991638]; PPIL1 (CORUM) [PMID 11991638]; PPIL3 (CORUM) [PMID 11991638]; PPWD1 (CORUM) [PMID 11991638]; PRP4K (CORUM) [PMID 11991638]; PRPF19 (CORUM) [PMID 11991638]; PRPF6 (CORUM) [PMID 11991638]; PRPF8 (CORUM) [PMID 11991638]; RALY (CORUM) [PMID 11991638]; RBM22 (CORUM) [PMID 11991638]; RBM8A (CORUM) [PMID 11991638]; RBMX (CORUM) [PMID 11991638]; SART1 (CORUM) [PMID 11991638].
DHX35 is in a complex with SF3A1 (CORUM) [PMID 11991638]; SF3A2 (CORUM) [PMID 11991638]; SF3A3 (CORUM) [PMID 11991638]; SF3B1 (CORUM) [PMID 11991638]; SF3B2 (CORUM) [PMID 11991638]; SF3B3 (CORUM) [PMID 11991638]; SLU7 (CORUM) [PMID 11991638]; SNRNP200 (CORUM) [PMID 11991638]; SNRNP40 (CORUM) [PMID 11991638]; SNRPA1 (CORUM) [PMID 11991638]; SNRPB (CORUM) [PMID 11991638]; SNRPB2 (CORUM) [PMID 11991638]; SNRPD1 (CORUM) [PMID 11991638]; SNRPD2 (CORUM) [PMID 11991638]; SNRPD3 (CORUM) [PMID 11991638]; SNRPE (CORUM) [PMID 11991638]; SNRPF (CORUM) [PMID 11991638]; SNRPG (CORUM) [PMID 11991638]; SNW1 (CORUM) [PMID 11991638]; SRRM1 (CORUM) [PMID 11991638]; SRRM2 (CORUM) [PMID 11991638]; SRSF1 (CORUM) [PMID 11991638]; SYF2 (CORUM) [PMID 11991638]; SYNCRIP (CORUM) [PMID 11991638]; TFIP11 (CORUM) [PMID 11991638].
DHX35 is in a complex with U2AF1 (CORUM) [PMID 11991638]; WDR83 (CORUM) [PMID 11991638]; XAB2 (CORUM) [PMID 11991638]; ZCCHC8 (CORUM) [PMID 11991638].